Disease: 2-3 toe syndactyly
Species: Homo sapiens
Database: DisGeNET, all sources
UMLS: C4551570
Class: Congenital Abnormality

Score 0.1 to 0.3 (85):
- HOXD13 (homeobox D13)
- ABL1 (ABL proto-oncogene 1, non-receptor tyrosine kinase)
- AGTR2 (angiotensin II receptor type 2)
- ARCN1 (archain 1 coat protein complex I subunit delta)
- BMP2 (bone morphogenetic protein 2)
- BMPR1B (bone morphogenetic protein receptor type 1B)
- CLCN4 (Cl-/H+ antiporter 4)
- DDX11 (DEAD/H-box helicase 11)
- DHCR7 (7-dehydrocholesterol reductase)
- DLG3 (discs large MAGUK scaffold protein 3)
- DMD (dystrophin)
- ACSL4 (acyl-CoA synthetase long chain family member 4)
- FGFR1 (fibroblast growth factor receptor 1)
- FGFR2 (fibroblast growth factor receptor 2)
- GDI1 (GDP dissociation inhibitor 1)
- HCFC1 (host cell factor C1)
- RBPJ (recombination signal binding protein for immunoglobulin kappa J region)
- SMAD4 (SMAD family member 4)
- MECP2 (methyl-CpG binding protein 2)
- MEIS2 (Meis homeobox 2)
- MYCN (MYCN proto-oncogene, bHLH transcription factor)
- PAK3 (p21 (RAC1) activated kinase 3)
- PTCH1 (patched 1)
- RAD51 (RAD51 recombinase)
- RPS6KA3 (ribosomal protein S6 kinase A3)
- SALL1 (spalt like transcription factor 1)
- SCN8A (sodium voltage-gated channel alpha subunit 8)
- SOX5 (SRY-box transcription factor 5)
- CDKL5 (cyclin dependent kinase like 5)
- SYP (synaptophysin)
- TBX15 (T-box transcription factor 15)
- TSPAN7 (tetraspanin 7)
- TRIO (trio Rho guanine nucleotide exchange factor)
- ZNF711 (ZFX family zinc finger ZNF711)
- ZNF41 (zinc finger protein 41)
- GDF5 (growth differentiation factor 5)
- USP9X (ubiquitin specific peptidase 9 X-linked)
- CDC45 (cell division cycle 45)
- TP63 (tumor protein p63)
- SYNGAP1 (synaptic Ras GTPase activating protein 1)
- KYNU (kynureninase)
- NOG (noggin)
- ARHGEF6 (Rac/Cdc42 guanine nucleotide exchange factor 6)
- FRMPD4 (FERM and PDZ domain containing 4)
- MED12 (mediator complex subunit 12)
- SLC12A6 (solute carrier family 12 member 6)
- GNE (glucosamine (UDP-N-acetyl)-2-epimerase/N-acetylmannosamine kinase)
- HUWE1 (HECT, UBA and WWE domain containing E3 ubiquitin protein ligase 1)
- CERT1 (ceramide transporter 1)
- DEAF1 (DEAF1 transcription factor)
- EBP (EBP cholestenol delta-isomerase)
- TXNL4A (thioredoxin like 4A)
- MID2 (midline 2)
- POLR3A (RNA polymerase III subunit A)
- IL1RAPL1 (interleukin 1 receptor accessory protein like 1)
- MAN1B1 (mannosidase alpha class 1B member 1)
- CNKSR2 (connector enhancer of kinase suppressor of Ras 2)
- IFT38 (intraflagellar transport 38)
- IQSEC2 (IQ motif and Sec7 domain ArfGEF 2)
- RHOBTB2 (Rho related BTB domain containing 2)
- NEDD4L (NEDD4 like E3 ubiquitin protein ligase)
- SIK3 (SIK family kinase 3)
- ADNP (activity dependent neuroprotector homeobox)
- CLCF1 (cardiotrophin like cytokine factor 1)
- FTSJ1 (FtsJ RNA 2'-O-methyltransferase 1)
- NIPBL (NIPBL cohesin loading factor)
- BCOR (BCL6 corepressor)
- CEP55 (centrosomal protein 55)
- SETD5 (SET domain containing 5)
- STEEP1 (STING1 ER exit protein 1)
- LMBR1 (limb development membrane protein 1)
- UPF3B (UPF3B regulator of nonsense mediated mRNA decay)
- ALG13 (ALG13 UDP-N-acetylglucosaminyltransferase subunit)
- PHF6 (PHD finger protein 6)
- SLC9A7 (solute carrier family 9 member A7)
- PIGY (phosphatidylinositol glycan anchor biosynthesis class Y)
- SHANK3 (SH3 and multiple ankyrin repeat domains 3)
- RAB39B (RAB39B, member RAS oncogene family)
- PTCHD1 (patched domain containing 1)
- AFG2A (AAA ATPase AFG2A)
- ARX (aristaless related homeobox)
- KCTD1 (potassium channel tetramerization domain containing 1)
- ZNF81 (zinc finger protein 81)
- USP27X (ubiquitin specific peptidase 27 X-linked)
- BHLHA9 (basic helix-loop-helix family member a9)
